Relations of Homo sapiens CMTM6 in curated interaction databases, through Pathway Commons

CMTM6 interacts with ACKR2 (BioGRID) [PMID 33961781]; ADGRE5 (BioGRID) [PMID 33961781]; APLNR (BioGRID) [PMID 33961781]; APOA5 (IntAct/BioGRID) [PMID 32296183]; ASPH (BioGRID) [PMID 33961781]; ATP13A2 (IntAct/BioGRID) [PMID 21900206]; B4GAT1 (BioGRID) [PMID 33961781]; BPIFA2 (IntAct/BioGRID) [PMID 32296183]; C1orf210 (BioGRID) [PMID 33961781]; CD160 (IntAct/BioGRID) [PMID 32296183]; CD27 (BioGRID) [PMID 33961781]; CD274 (IntAct/BioGRID) [PMID 28813410, 28813417]; CD40 (IntAct/BioGRID) [PMID 32296183, 33961781]; CD70 (BioGRID) [PMID 33961781]; CDKN1A (BioGRID) [PMID 35304440]; CHSY3 (BioGRID) [PMID 33961781]; CIAO2A (IntAct/BioGRID) [PMID 32296183]; CLDND1 (BioGRID) [PMID 33961781]; CMTM4 (IntAct) [PMID 28813410]; COMTD1 (BioGRID) [PMID 33961781]; COQ8A (IntAct/BioGRID) [PMID 32296183]; DNMT3B (IntAct/BioGRID) [PMID 21900206]; DUSP10 (IntAct/BioGRID) [PMID 21900206]; ECPAS (IntAct/BioGRID) [PMID 32296183]; EHHADH (IntAct/BioGRID) [PMID 32296183].
CMTM6 interacts with ELAVL1 (BioGRID) [PMID 19322201]; FAM9B (BioGRID) [PMID 25416956]; FFAR1 (BioGRID) [PMID 33961781]; GLIPR1 (BioGRID) [PMID 26186194, 33961781]; GP5 (BioGRID) [PMID 33961781]; GPBAR1 (BioGRID) [PMID 33961781]; GPR17 (BioGRID) [PMID 33961781]; GPR173 (BioGRID) [PMID 33961781]; GPR182 (BioGRID) [PMID 33961781]; GPR35 (BioGRID) [PMID 33961781]; GPR45 (BioGRID) [PMID 33961781]; GPRC5B (BioGRID) [PMID 33961781]; HM13 (BioGRID) [PMID 33961781]; KCNK1 (BioGRID) [PMID 33961781]; KIR2DS2 (BioGRID) [PMID 26186194]; LPAR1 (BioGRID) [PMID 26186194]; LPAR2 (BioGRID) [PMID 33961781]; MIEF1 (IntAct/BioGRID) [PMID 32296183]; OPALIN (BioGRID) [PMID 33961781]; P2RY12 (BioGRID) [PMID 26186194]; P2RY2 (BioGRID) [PMID 33961781]; P2RY8 (BioGRID) [PMID 33961781]; PCNA (BioGRID) [PMID 35304440]; PMEL (IntAct/BioGRID) [PMID 28514442, 33961781]; PMF1 (BioGRID) [PMID 26186194, 33961781].
CMTM6 interacts with PNMA6A (BioGRID) [PMID 33961781]; PPBP (IntAct/BioGRID) [PMID 21900206]; PTPRCAP (BioGRID) [PMID 33961781]; PTPRN (BioGRID) [PMID 27432908]; RBFA (IntAct/BioGRID) [PMID 32296183]; RBMX (IntAct/BioGRID) [PMID 32296183]; RETREG3 (BioGRID) [PMID 33961781]; RUSC1 (IntAct/BioGRID) [PMID 32296183]; S1PR1 (BioGRID) [PMID 33961781]; S1PR4 (BioGRID) [PMID 33961781]; SCARA3 (BioGRID) [PMID 26186194]; SGCA (BioGRID) [PMID 33961781]; SIGLECL1 (BioGRID) [PMID 33961781]; SLAMF7 (BioGRID) [PMID 33961781]; SLC1A1 (BioGRID) [PMID 33961781]; SLC35F2 (BioGRID) [PMID 33961781]; SNRPB2 (IntAct/BioGRID) [PMID 32296183]; SPG21 (IntAct/BioGRID) [PMID 32296183]; SPINT2 (BioGRID) [PMID 26186194]; SPTBN1 (IntAct/BioGRID) [PMID 30021884]; STK16 (BioGRID) [PMID 33961781]; SUMO2 (IntAct/BioGRID) [PMID 21900206]; SYNGR1 (BioGRID) [PMID 33961781]; TCEA2 (IntAct/BioGRID) [PMID 32296183]; TMBIM4 (IntAct) [PMID 17353931].
CMTM6 interacts with TMED8 (IntAct/BioGRID) [PMID 32296183]; TMEM106A (BioGRID) [PMID 33961781]; TMEM237 (IntAct/BioGRID) [PMID 27173435]; TMEM95 (BioGRID) [PMID 33961781]; TNFSF8 (BioGRID) [PMID 33961781]; TP53 (BioGRID) [PMID 32807901]; TRIM67 (BioGRID) [PMID 36215168]; TSPAN15 (BioGRID) [PMID 33961781]; TUBA8 (BioGRID) [PMID 32296183]; VIPR1 (BioGRID) [PMID 33961781]; VIPR2 (BioGRID) [PMID 33961781]; VSIG4 (BioGRID) [PMID 33961781]; XRCC6 (IntAct/BioGRID) [PMID 21900206].